GO term: translation elongation factor activity
Species: Bos taurus
Database: Gene Ontology annotations
Description: Functions in chain elongation during polypeptide synthesis at the ribosome.
Identifier: GO:0003746
Parent terms: is a translation factor activity
Aspect: molecular function
Evidence codes: IBA biological aspect of ancestor; IDA direct assay; IEA electronic annotation; ISS sequence or structural similarity

Genes annotated directly (7):
- EEF1A2 (eukaryotic translation elongation factor 1 alpha 2): enables, IEA; ISS; IBA
- EEF2 (eukaryotic translation elongation factor 2): enables, ISS; IBA; IEA
- TUFM (Tu translation elongation factor, mitochondrial): enables, IDA PMID:2808417; IDA PMID:9332382; IEA; IBA
- EIF5A (eukaryotic translation initiation factor 5A): enables, IEA; IBA
- EEF1A1 (eukaryotic translation elongation factor 1 alpha 1): enables, IEA; ISS; IBA
- GTPBP1 (GTP binding protein 1): enables, IBA; IEA
- TSFM (Ts translation elongation factor, mitochondrial): enables, IEA; IBA

Genes annotated directly: enables, IEA (10):
A0AAA9SDR5, A0AAA9SJW2, A0AAA9TIT2, EEF1B2, EEF1D, EEF1G, EEFSEC, EIF5A2, GFM1, TUT1
